# snpc-4 (snRNA-activating protein complex subunit 4 homolog) (part 3 of 3)

Organism: Caenorhabditis elegans
Source: UniBind robust binding sites
Method: ChIP-seq peaks with a well-placed motif match, within 500 bases of a transcription start site

Genes with a site, most supported first, continued:
21ur-1727, 21ur-14030, 21ur-9610, 21ur-14491, 21ur-7540, 21ur-10618, 21ur-5645, 21ur-5450, 21ur-5227, 21ur-4819, 21ur-1793, 21ur-8595, 21ur-11791, 21ur-14299, 21ur-2238, 21ur-1196, 21ur-13793, 21ur-13761, 21ur-205, 21ur-3021, 21ur-3628, 21ur-13754, 21ur-12788, 21ur-5084, 21ur-14894,
21ur-8675, 21ur-8104, 21ur-6812, 21ur-7403, T27E7.1, Y57G11A.2, 21ur-1872, 21ur-3862, 21ur-3813, 21ur-11008, 21ur-10242, 21ur-11209, 21ur-2859, 21ur-583, 21ur-5292, 21ur-1944, 21ur-13712, 21ur-9586, 21ur-12749, 21ur-6219, 21ur-14993, Y57G11B.8, 21ur-5113, 21ur-4455, 21ur-368,
21ur-489, 21ur-6800, 21ur-1907, 21ur-2465, 21ur-800, 21ur-3713, 21ur-2476, 21ur-7292, 21ur-84, 21ur-4012, 21ur-3018, 21ur-11808, 21ur-12560, 21ur-6423, 21ur-12799, 21ur-7463, F13G11.t1, F13G11.145, 21ur-3736, 21ur-12113, 21ur-9243, 21ur-9192, 21ur-10226, 21ur-5675, 21ur-5724,
21ur-2918, 21ur-2301, 21ur-864, 21ur-3886, 21ur-6285, 21ur-15517, 21ur-12171, 21ur-1122, 21ur-10508, 21ur-13882, 21ur-6228, anoh-2, 21ur-5343, 21ur-722, 21ur-11291, 21ur-6426, 21ur-1253, 21ur-723, 21ur-8350, 21ur-13120, 21ur-4216, 21ur-1694, 21ur-3722, 21ur-2773, 21ur-9987,
21ur-8003, 21ur-10208, 21ur-5304, 21ur-4844, 21ur-5269, 21ur-12458, 21ur-5620, 21ur-9881, 21ur-2603, 21ur-8667, 21ur-7453, 21ur-10529, 21ur-1513, 21ur-4750, 21ur-11739, 21ur-5722, 21ur-5753, 21ur-3927, 21ur-1442, 21ur-1193, 21ur-8965, 21ur-3979, 21ur-651, lgc-7, 21ur-4325,
21ur-4634, 21ur-6733, 21ur-3175, 21ur-1953, coq-3, nuo-3, Y57G11C.1147, Y57G11C.14, 21ur-5656, 21ur-12726, 21ur-13124, 21ur-4824, 21ur-4791, 21ur-5070, 21ur-4597, 21ur-8212, 21ur-8266, 21ur-13567, 21ur-7850, 21ur-10410, 21ur-12487, 21ur-8048, 21ur-2302, 21ur-3290, 21ur-3747,
21ur-6509, 21ur-8959, 21ur-13363, 21ur-3231, 21ur-364, 21ur-4626, 21ur-3135, 21ur-11248, 21ur-11113, 21ur-7470, 21ur-9849, 21ur-7510, 21ur-9952, 21ur-2834, 21ur-6581, 21ur-7143, Y57G11C.1136, 21ur-5659, 21ur-2705, 21ur-5481, 21ur-6217, 21ur-7052, 21ur-9109, 21ur-1846, 21ur-12766,
21ur-8601, 21ur-11308, 21ur-13323, 21ur-9370, 21ur-13766, 21ur-7464, 21ur-2702, 21ur-5579, 21ur-14656, 21ur-6525, 21ur-10533, 21ur-15564, 21ur-5079, 21ur-13474, 21ur-5748, 21ur-14132, 21ur-5723, 21ur-12949, 21ur-488, 21ur-3471, 21ur-2948, 21ur-1224, 21ur-2015, 21ur-12507, 21ur-14178,
21ur-3052, 21ur-988, 21ur-395, 21ur-9690, 21ur-5761, 21ur-2816, 21ur-10659, 21ur-7340, 21ur-6380, 21ur-14031, 21ur-724, 21ur-1330, 21ur-3501, 21ur-12538, 21ur-10558, 21ur-12789, 21ur-15480, 21ur-13072, 21ur-8144, 21ur-4210, 21ur-10497, 21ur-14886, 21ur-76, 21ur-4714, 21ur-1834,
21ur-13668, 21ur-14388, 21ur-8566, 21ur-14902, 21ur-14187, 21ur-1480, 21ur-12915, 21ur-1912, 21ur-3238, 21ur-3058, 21ur-15584, mir-1833, Y41E3.458, Y41E3.7, eef-1B.2, 21ur-912, 21ur-1436, 21ur-6556, 21ur-12554, 21ur-15361, Y41E3.18, 21ur-1341, 21ur-8068, 21ur-6162, 21ur-2581,
21ur-6495, 21ur-13809, 21ur-2229, 21ur-3856, 21ur-1451, 21ur-3557, 21ur-4148, 21ur-13593, 21ur-5062, 21ur-5124, 21ur-11043, 21ur-7748, 21ur-4593, 21ur-1332, 21ur-8408, 21ur-10473, 21ur-12402, 21ur-4814, 21ur-607, 21ur-9778, 21ur-8091, 21ur-10582, 21ur-14284, 21ur-14467, 21ur-6192,
21ur-6468, srt-44, 21ur-1037, 21ur-935, 21ur-5286, 21ur-4503, 21ur-9479, 21ur-5539, 21ur-2807, 21ur-2942, 21ur-12586, 21ur-11735, 21ur-30, 21ur-2520, 21ur-4598, 21ur-3991, 21ur-456, 21ur-2818, 21ur-2660, 21ur-15351, 21ur-9605, 21ur-5174, 21ur-5111, 21ur-1159, 21ur-4799,
21ur-12472, 21ur-9456, 21ur-519, 21ur-4165, 21ur-10488, 21ur-10194, 21ur-2617, 21ur-4649, 21ur-4635, 21ur-6183, 21ur-14489, 21ur-9497, 21ur-9249, 21ur-14170, 21ur-5638, 21ur-8336, 21ur-6676, Y40H7A.t1, 21ur-4738, 21ur-2497, 21ur-13805, 21ur-7391, 21ur-5820, 21ur-8419, 21ur-8167,
21ur-1217, 21ur-1543, 21ur-2197, 21ur-6312, 21ur-8798, 21ur-11571, 21ur-9496, 21ur-15632, 21ur-585, 21ur-5445, 21ur-3992, 21ur-10758, 21ur-8561, 21ur-11408, 21ur-13552, 21ur-7505, 21ur-1843, 21ur-14190, 21ur-4212, 21ur-449, 21ur-132, 21ur-12023, 21ur-1223, 21ur-1657, 21ur-6399,
21ur-6648, 21ur-10804, 21ur-3440, 21ur-3998, 21ur-74, 21ur-11779, 21ur-13750, 21ur-15124, 21ur-11243, 21ur-4897, 21ur-4011, 21ur-7832, ccg-1, 21ur-361, 21ur-1796, 21ur-4841, 21ur-11285, 21ur-10957, 21ur-11787, 21ur-2066, 21ur-1699, 21ur-9451, 21ur-14179, 21ur-13613, 21ur-12991,
21ur-9118, sup-24, Y73F8A.1165, Y73F8A.10, 21ur-2164, 21ur-9732, 21ur-11724, 21ur-5720, 21ur-2755, 21ur-627, 21ur-7333, 21ur-9871, 21ur-9062, 21ur-10652, 21ur-7596, Y73F8A.t4, 21ur-6092, Y73F8A.1171, Y73F8A.t3, 21ur-773, Y73F8A.1164, 21ur-2159, 21ur-1090, 21ur-5155, 21ur-6326,
21ur-15224, 21ur-8868, 21ur-897, 21ur-8897, 21ur-10154, 21ur-6274, 21ur-4017, 21ur-1639, 21ur-14164, 21ur-12860, 21ur-15296, 21ur-4765, 21ur-2180, 21ur-3300, 21ur-4196, 21ur-6768, 21ur-6693, 21ur-14296, 21ur-6007, 21ur-8405, 21ur-4020, 21ur-2842, 21ur-1853, 21ur-4752, 21ur-5251,
21ur-5252, 21ur-4564, 21ur-15245, 21ur-7288, 21ur-12422, 21ur-6860, 21ur-10411, 21ur-404, 21ur-8713, 21ur-9230, nhr-5, 21ur-3625, 21ur-10345, 21ur-8692, 21ur-7106, 21ur-8038, 21ur-4116, 21ur-4608, 21ur-2793, 21ur-12523, 21ur-8291, 21ur-5797, 21ur-3266, 21ur-12425, 21ur-12926,
21ur-7260, 21ur-808, 21ur-5177, 21ur-7082, 21ur-10525, 21ur-14684, fdx-2, 21ur-1119, 21ur-3855, 21ur-4652, 21ur-3192, 21ur-911, 21ur-12071, 21ur-11560, 21ur-6329, Y73F8A.1168, 21ur-40, 21ur-1752, 21ur-2407, 21ur-1271, 21ur-14035, 21ur-14774, 21ur-14468, 21ur-9713, 21ur-10854,
21ur-11293, 21ur-13807, ari-1.4, 21ur-1508, 21ur-798, 21ur-2365, 21ur-6345, 21ur-4028, 21ur-335, 21ur-269, 21ur-11400, 21ur-7551, 21ur-3118, 21ur-791, 21ur-11388, 21ur-10043, 21ur-7310, 21ur-127, 21ur-2418, 21ur-3773, 21ur-131, 21ur-9254, 21ur-13940, 21ur-2817, 21ur-10984,
21ur-2774, 21ur-1924, 21ur-1967, 21ur-2308, 21ur-13009, 21ur-13419, 21ur-13938, Y105C5A.t2, 21ur-6882, 21ur-9767, 21ur-9431, Y105C5A.1277, Y105C5A.8, 21ur-1046, 21ur-8267, Y105C5A.9, 21ur-6066, 21ur-14153, 21ur-10134, 21ur-7771, Y105C5A.10, 21ur-1375, 21ur-2306, 21ur-6483, 21ur-10838,
21ur-5588, 21ur-13623, 21ur-4076, 21ur-13151, 21ur-1075, 21ur-12529, 21ur-10995, 21ur-5546, 21ur-8213, 21ur-11824, 21ur-1866, 21ur-4139, 21ur-8826, 21ur-15182, 21ur-5184, 21ur-5431, 21ur-4830, 21ur-5621, 21ur-167, 21ur-8493, 21ur-14518, 21ur-4269, 21ur-4190, 21ur-3423, 21ur-2294,
21ur-11427, 21ur-9696, Y105C5A.1273, 21ur-797, 21ur-5415, 21ur-6265, 21ur-10222, 21ur-13021, 21ur-7988, 21ur-5059, 21ur-8004, 21ur-13017, 21ur-4548, 21ur-4031, 21ur-3136, 21ur-5005, 21ur-10523, 21ur-9664, 21ur-6669, 21ur-5556, 21ur-9436, 21ur-8076, 21ur-5844, 21ur-6455, 21ur-4311,
21ur-1373, 21ur-1454, 21ur-13621, 21ur-9625, 21ur-15311, 21ur-13197, 21ur-7717, 21ur-14667, 21ur-10761, 21ur-2708, 21ur-3643, 21ur-11736, 21ur-11393, 21ur-8642, 21ur-11181, 21ur-8712, 21ur-5087, 21ur-2906, 21ur-3990, 21ur-3116, 21ur-6460, 21ur-9603, 21ur-7165, 21ur-12848, 21ur-4003,
21ur-3493, 21ur-2372, 21ur-12965, 21ur-14727, 21ur-5968, 21ur-4739, 21ur-4820, 21ur-14804, 21ur-2376, 21ur-8573, 21ur-14053, 21ur-6528, 21ur-13055, 21ur-1740, 21ur-1569, 21ur-7735, 21ur-6943, 21ur-6682, 21ur-15015, 21ur-8786, 21ur-12611, srv-15, 21ur-4512, 21ur-3895, 21ur-210,
21ur-8634, 21ur-12189, 21ur-7081, 21ur-13893, 21ur-2442, 21ur-2731, 21ur-3050, 21ur-6181, 21ur-13660, 21ur-9981, 21ur-1461, 21ur-3748, 21ur-8169, 21ur-12670, Y105C5B.t4, Y105C5B.1415, 21ur-10803, srv-16, 21ur-10553, 21ur-13422, 21ur-2319, 21ur-490, ifas-3, 21ur-11175, 21ur-14609,
21ur-15095, 21ur-1570, 21ur-2985, 21ur-1453, 21ur-11934, 21ur-8582, 21ur-11309, 21ur-13769, 21ur-2626, 21ur-7291, 21ur-8640, 21ur-11591, 21ur-6231, 21ur-2563, 21ur-3609, 21ur-3840, 21ur-12723, 21ur-11306, 21ur-15603, 21ur-10260, 21ur-6288, 21ur-7939, 21ur-4708, 21ur-3093, 21ur-7328,
21ur-14410, 21ur-1696, 21ur-261, 21ur-4668, 21ur-11216, 21ur-6637, 21ur-6913, 21ur-560, 21ur-1720, 21ur-10442, 21ur-4452, 21ur-9775, 21ur-7883, Y105C5B.1414, Y105C5B.1416, 21ur-530, 21ur-2850, 21ur-4283, 21ur-10384, 21ur-12564, 21ur-12954, 21ur-336, 21ur-5119, 21ur-1285, 21ur-15193,
21ur-9330, 21ur-12979, 21ur-7862, 21ur-8201, jac-1, 21ur-4987, 21ur-955, 21ur-11391, 21ur-6588, 21ur-10848, 21ur-11973, 21ur-384, 21ur-3480, 21ur-5458, 21ur-10806, 21ur-1368, 21ur-201, 21ur-3285, 21ur-670, 21ur-4701, 21ur-8652, 21ur-9912, 21ur-12378, 21ur-6144, 21ur-11366,
21ur-3293, 21ur-61, 21ur-4843, 21ur-5641, 21ur-10434, 21ur-7548, 21ur-848, 21ur-4239, 21ur-11648, 21ur-9682, 21ur-14317, 21ur-7157, 21ur-9100, 21ur-7507, 21ur-13772, 21ur-9470, 21ur-5507, 21ur-3566, 21ur-1447, 21ur-3857, 21ur-2273, 21ur-13943, 21ur-12820, 21ur-9602, 21ur-3055,
21ur-2391, 21ur-14174, 21ur-8057, 21ur-194, 21ur-3619, 21ur-10198, 21ur-10819, 21ur-6484, 21ur-11863, 21ur-2281, 21ur-2488, 21ur-221, 21ur-6937, 21ur-8968, 21ur-5299, 21ur-9072, 21ur-3453, 21ur-3327, 21ur-4053, 21ur-5137, 21ur-12674, 21ur-15155, 21ur-11832, 21ur-9343, 21ur-3776,
21ur-8008, 21ur-9314, 21ur-9279, 21ur-13118, 21ur-15177, 21ur-4726, 21ur-1911, 21ur-4207, 21ur-10671, 21ur-10160, 21ur-12111, 21ur-14117, 21ur-15411, 21ur-15489, 21ur-11470, 21ur-1979, 21ur-1083, 21ur-6498, 21ur-7015, 21ur-3918, 21ur-4133, 21ur-2825, 21ur-2280, 21ur-1952, 21ur-2283,
21ur-10646, 21ur-15465, 21ur-9590, 21ur-8117, 21ur-2452, 21ur-13571, 21ur-14293, 21ur-3246, 21ur-3518, 21ur-5730, 21ur-10918, 21ur-7852, 21ur-10604, 21ur-836, 21ur-2846, 21ur-1409, 21ur-12517, 21ur-15273, 21ur-1329, 21ur-7582, 21ur-5202, 21ur-1813, 21ur-7210, 21ur-10632, 21ur-13799,
21ur-4275, 21ur-5829, 21ur-12390, 21ur-15619, 21ur-8007, 21ur-3276, 21ur-3680, 21ur-11334, 21ur-2814, 21ur-1398, 21ur-3677, 21ur-14607, 21ur-5, 21ur-2369, 21ur-1041, 21ur-4383, 21ur-8280, 21ur-11502, 21ur-6446, 21ur-8125, 21ur-2210, 21ur-5371, 21ur-11032, 21ur-8018, 21ur-7302,
21ur-597, 21ur-4591, 21ur-996, 21ur-5379, 21ur-6378, 21ur-15237, 21ur-14619, 21ur-10619, 21ur-3537, 21ur-5143, 21ur-7112, 21ur-12451, 21ur-8751, 21ur-11600, H25K10.2, 21ur-4193, 21ur-1771, 21ur-3724, 21ur-3889, 21ur-282, 21ur-6047, 21ur-11027, 21ur-9292, 21ur-10566, 21ur-14422,
21ur-7028, 21ur-4924, 21ur-8969, 21ur-4994, 21ur-3765, 21ur-11758, 21ur-12590, 21ur-11086, 21ur-9001, 21ur-6333, 21ur-914, 21ur-1068, 21ur-1228, 21ur-2428, 21ur-10921, 21ur-6252, 21ur-13914, 21ur-12486, 21ur-9638, 21ur-3320, 21ur-1403, 21ur-3230, 21ur-4367, 21ur-14556, 21ur-9210,
21ur-10910, 21ur-9216, 21ur-6227, Y7A9D.t1, Y7A9D.63, Y7A9D.64, Y7A9D.65, Y7A9D.t2, Y7A9D.62, 21ur-1995, 21ur-1497, 21ur-512, 21ur-12867, 21ur-9234, 21ur-8504, 21ur-15265, Y65A5A.t1, Y65A5A.25, Y65A5A.t4, dlc-3, 21ur-7801, 21ur-15009, 21ur-11092, 21ur-2621, 21ur-2211,
21ur-4703, 21ur-6234, 21ur-11914, 21ur-9827, 21ur-10981, 21ur-9675, 21ur-5697, 21ur-6357, rho-1, 21ur-5926, 21ur-14980, 21ur-12982, 21ur-1276, 21ur-4696, 21ur-7364, 21ur-14206, 21ur-6045, 21ur-2959, 21ur-1551, Y51H4A.33, 21ur-633, 21ur-6572, 21ur-8562, 21ur-2837, 21ur-4934,
21ur-1909, 21ur-14588, 21ur-8500, 21ur-1236, 21ur-4466, 21ur-1518, 21ur-10240, 21ur-14403, 21ur-1264, 21ur-1050, 21ur-13784, 21ur-2746, 21ur-244, 21ur-14014, 21ur-14186, 21ur-11558, 21ur-10983, 21ur-12325, 21ur-10141, 21ur-6655, 21ur-14965, 21ur-6088, 21ur-702, 21ur-8924, 21ur-9125,
21ur-7350, 21ur-5658, 21ur-14613, 21ur-1545, 21ur-5164, 21ur-11838, 21ur-12212, 21ur-15442, 21ur-9002, fipr-28, 21ur-2997, 21ur-2463, 21ur-9162, fipr-27, 21ur-4774, 21ur-4631, 21ur-1344, 21ur-13442, 21ur-5611, 21ur-783, 21ur-4569, 21ur-3605, 21ur-12298, Y51H4A.20, Y51H4A.t3,
21ur-5210, 21ur-3938, 21ur-12876, 21ur-14884, 21ur-15038, 21ur-3671, 21ur-120, 21ur-4048, 21ur-9587, 21ur-12115, 21ur-11188, 21ur-5698, 21ur-14208, 21ur-646, 21ur-5300, 21ur-2368, 21ur-1630, 21ur-15593, 21ur-5780, 21ur-5512, 21ur-3906, 21ur-12709, 21ur-11882, 21ur-3963, 21ur-6383,
21ur-14248, 21ur-6324, 21ur-11161, 21ur-8375, 21ur-11325, 21ur-2720, 21ur-1965, 21ur-5078, 21ur-9581, Y43D4A.t1, 21ur-53, 21ur-1034, 21ur-578, 21ur-6067, 21ur-12817, 21ur-5461, 21ur-18, 21ur-691, 21ur-7974, 21ur-10620, 21ur-11515, 21ur-6933, 21ur-2495, 21ur-3462, 21ur-14142,
21ur-11540, 21ur-10781, 21ur-15183, 21ur-888, 21ur-1616, 21ur-4526, 21ur-9288, 21ur-9971, 21ur-2457, 21ur-13278, 21ur-13695, 21ur-6191, 21ur-12234, 21ur-10744, 21ur-551, 21ur-44, 21ur-641, 21ur-4761, 21ur-3727, 21ur-7744, 21ur-15066, 21ur-12344, 21ur-10592, 21ur-6596, 21ur-4033,
21ur-51, 21ur-4632, 21ur-4808, 21ur-10595, 21ur-6085, 21ur-9126, 21ur-15087, 21ur-14632, gtsf-1, 21ur-9326, 21ur-5009, 21ur-1432, 21ur-8567, 21ur-8084, 21ur-3226, 21ur-3437, 21ur-8637, 21ur-9327, 21ur-9268, 21ur-14901, 21ur-6336, 21ur-1701, 21ur-486, 21ur-11377, 21ur-2780,
21ur-3417, 21ur-7935, 21ur-10754, 21ur-13637, 21ur-7164, 21ur-14167, Y116A8C.3, 21ur-14406, 21ur-15683, 21ur-13819, 21ur-5790, 21ur-10459, 21ur-15558, 21ur-14128, 21ur-6884, 21ur-3529, Y116A8C.199, 21ur-7498, 21ur-12448, 21ur-11912, 21ur-9980, 21ur-8971, 21ur-10339, 21ur-11846, 21ur-14687,
21ur-6948, 21ur-13208, 21ur-8372, 21ur-7923, 21ur-11725, 21ur-4360, 21ur-3436, 21ur-4570, 21ur-4725, 21ur-11262, 21ur-7389, 21ur-14168, 21ur-8242, 21ur-9916, 21ur-8610, 21ur-3649, 21ur-10248, 21ur-5297, 21ur-2091, 21ur-9123, 21ur-5474, 21ur-8629, 21ur-9722, 21ur-5702, 21ur-3952,
21ur-4037, 21ur-813, 21ur-1851, 21ur-197, 21ur-1640, 21ur-9031, 21ur-6035, 21ur-10095, 21ur-9305, 21ur-13257, 21ur-1825, 21ur-3251, 21ur-4582, 21ur-1455, 21ur-11964, 21ur-10640, 21ur-15241, 21ur-11940, 21ur-10616, 21ur-5037, 21ur-3289, 21ur-389, 21ur-674, 21ur-15192, 21ur-8102,
21ur-11612, 21ur-7049, 21ur-9007, snx-13, snr-1, cyn-13, uaf-2, 21ur-3081, 21ur-2291, 21ur-125, 21ur-360, 21ur-14114, 21ur-11708, 21ur-4240, 21ur-4534, 21ur-8340, 21ur-3826, 21ur-2624, 21ur-843, 21ur-2736, 21ur-684, 21ur-1376, 21ur-6071, 21ur-9889, 21ur-13922,
21ur-8563, 21ur-15549, 21ur-14311, 21ur-6472, 21ur-4888, 21ur-3587, 21ur-6262, 21ur-11943, 21ur-6400, mfsd-8.1, 21ur-3303, 21ur-9371, 21ur-8203, 21ur-8851, gln-5, ceh-88, B0348.9, W03F9.1, R02C2.7, atg-9, ZK6.6, C14C6.5, nhr-90, nhr-83, sqv-6,
Y50D4C.9, Y50D4C.10, W07B8.4, cmd-1, tank-1, T10B5.4, cct-7, T10B5.13, zig-11, Y32G9A.2, Y32G9A.13, glb-25, T06A1.8, T06A1.10, nhr-133, cyp-33C4, nhr-59, C29G2.7, acr-17, F53E10.1, ndx-2, W02G9.t1, W02G9.9, W02G9.t2, W02G9.7,
srt-28, srt-29, srt-27, srx-28, srh-36, ugt-64, pygl-1, T22F3.t1, T22F3.t4, T22F3.2, T22F3.t2, T22F3.t3, chk-1, R08F11.1, H10D18.5, gmpr-1, fipp-1, exc-15, F54D11.4, Y61A9LA.10, taf-10, tig-2, hil-4, R02F11.2, abhd-5.1,
T19H12.2, ugt-10, tam-1, pas-6, memb-2, C14C11.7, gcst-1, lrpr-1, syf-3, dhs-17, cpi-2, cwf-19L1, F17A9.4, K08B12.3, atp-4, twk-10, K04A8.t2, hcp-1, dlst-1, W02F12.11, ZC404.17, K11C4.6, K11C4.7, Y57E12AL.1, Y57E12AL.6,
tmem-258, mys-1, gei-6, krr-1, hpo-9, hyls-1, srh-267, C04F2.t1, T05B11.7, T05B11.9, uvs-1, F26D11.16, K07C11.8, air-1, cogc-6, W02D7.6, mpdu-1, F52E1.14, F52E1.15, F52E1.16, K11D5.2, pxn-1, ZK994.t1, ZK994.11, ZK994.t3,
ZK994.9, smk-1, ZC190.14, ttr-47, T27E4.11, F21C10.17, spas-1, sphr-1, T18H9.10, glo-4, E02C12.12, ztf-9, ZK287.11, F57A8.1, T06E8.3, T06E8.8, wdr-20, C08B6.8, C08B6.18, C51E3.11, C51E3.12, ZK856.11, ZK856.16, ZK856.19, fubl-1,
C12D8.25, arx-2, K07C5.13, sluh-7, pap-1, lpd-9, erh-1, mre-11, wdr-5.3, D1054.18, D1054.23, saeg-1, F53H10.4, F32D8.5, F32D8.14, isy-1, atp-5, lmtr-3, T19C4.t1, T19C4.19, ima-1, dvc-1, C03E10.8, C03E10.9, tmed-10,
pafo-1, nlp-24, bir-1, linc-153, kup-1, gtnt-38, nhr-206, srh-16, srpa-68, C51F7.3, C51F7.4, tomm-20, W04D2.12, C14C10.8, rpl-28, mrpl-49, ZC455.t1, ZC455.14, ZC443.2, hrg-9, dsl-7, F15B9.11, him-17, C56A3.4, C56A3.5,
cav-2, micu-3, H37A05.6, sel-10, F55B12.10, stdh-1, algn-13, R10D12.13, R10D12.18, aip-1, ddx-17, him-5, D1086.3, smy-3, D1086.8, cept-2, Y49A3A.3, mir-48, W06A7.8, ZC412.t2, C01G10.9, C01G10.10, C01G10.7, ahsa-1, Y75B12B.1,
Y75B12B.11, Y75B12B.12, cyb-3, C06B8.t3, C06B8.15, rpl-38, F28F8.t4, F28F8.11, F28F8.t2, lsm-5, str-12, fbxa-153, haf-3, F57A10.2, F21H7.16, oac-6, C31A11.13, sri-64, srh-269, T03E6.t1, T03E6.13, W06G6.t1, W06G6.11, W06G6.t2, W06G6.18,
W06G6.20, dkf-2, pus-1, ctps-1, tni-3, ZK218.15, F40D4.12, F40D4.16, Y61B8A.6, fbxa-180, F31E9.3, F31E9.8, srz-57, C18D4.t1, twk-33, srh-290, csn-1, Y51A2D.13, Y69H2.9, asp-19, C54E10.6, nhr-65, oac-1, swsn-1, K02E2.6,
F53F8.5, F53F8.6, hif-1, sbt-1, cTel17.1, cTel17.2, M02E1.1, F28C10.3, ile-2, trap-2, F55A4.11, F55A4.12, F49E7.t1, F49E7.t2, F49E7.3, F49E7.4, ife-4, C52B11.6, dhs-25, D1005.10, B0344.t1, B0344.5, H11E01.2, C36C9.t2, F07G6.11,
fbxa-53, T26C11.4, T26C11.9, glr-7, F52H2.3, F52H2.1, ccd-5, T03G6.t1, C14A11.6, vang-1, F53B3.10, F53B3.11, F53B3.12, Y41G9A.16, mai-1, C02F12.t1, C01C4.5, pmpl-1, F47B7.11, K03C7.11, R02E12.t1, mop-25.1, F48D6.4, C52B9.4, coel-1,
C52B9.16, R160.11, dgk-2, nhr-35, 21ur-11723, C46C11.5, hyl-2, F39C12.1, M03F4.6, C24H10.2, C31H2.6, C31H2.10, C31H2.12, H28G03.2, jkk-1, C03F11.t1, C25F6.6, C25F6.t4, C25F6.23, C25F6.t1, E03E2.t1, E03E2.t2, E03E2.t3, E03E2.2, C41G11.18,
F13D11.7, F13D11.9, F13D11.13, F13D11.22, F13D11.14, F13D11.21, R07E4.3, R07E4.5, C14F11.t1, C14F11.16, C14F11.29, C14F11.34, C14F11.15, C14F11.30, W05H9.4, col-167, cdf-1, cpr-6, atg-2, C53B7.8, F14B8.t1, pdi-6, F43E12.t1, ZK867.4, F46H5.4,
C56G3.t1, C56G3.3, coh-1, F48E3.t1, C39D10.t2, C39D10.17, unk-1, C34D10.3, C34D10.5, C34D10.4, C18A11.t2, C18A11.13, C18A11.t1, F22F1.t1, F22F1.10, F22F1.t8, F22F1.t9, F22F1.7, F22F1.8, F22F1.t2, F22F1.t3, F22F1.5, F22F1.t7, F22F1.9, F40B5.2,
F08F1.t2, F08F1.14, F12D9.t1, F12D9.t5, F12D9.t6, F12D9.13, F12D9.18, F12D9.t4, M02D8.3, chup-1, R04E5.t4, R04E5.t5, R04E5.16, R04E5.t1, R04E5.t2, R04E5.t3, R04E5.13, R04E5.14, C28G1.t4, C28G1.t5, sup-21, sup-33, D1073.2, C48C5.t4, C48C5.7,
C48C5.t2, T25B6.t1, F18G5.t2, 21ur-13848, gly-13, B0272.3, C11E4.8, C11E4.t1, T14B1.1, F15G9.5, T09B9.4, F19C6.4, F42G10.t1, F42G10.4, ZC373.5, T06H11.t1, unc-58, T06H11.t2, T06H11.t3, T06H11.14, T06H11.17, T06H11.18, F09B9.t1, F09B9.7, F09B9.t2,
F44A6.4, F44A6.5, F11A1.t1, F11A1.t2, F11A1.11, T01C1.t1, T01C1.9, F31B12.t1, F31B12.6, C05C9.t1, C05C9.t2, C03A3.2, F08G12.3, aco-1, F08B12.4, hpo-34, F29G6.4, sdc-2, smcl-1, C34E11.t1, F55G7.1, F55G7.t1, W03G11.16, pycr-1, F17A2.16,
T18D3.t1, R01H5.t1, R01H5.2, nhr-17, C02B4.11, ugt-50, T14G8.t1, T14G8.3, bcat-1, K02A4.3, K02A4.11, K02A4.13, K02A4.14, C05E7.t3, R03G8.3, 21ur-15153, F17H10.t1, F17H10.8, R04D3.t4, R04D3.14, R04D3.t1, R04D3.t3, F02C12.3, F02C12.7, linc-34,
F02D10.t3, F02D10.14, unc-84, C40C9.t1, C40C9.6, cest-13, T21H8.t1, nhr-281, F28H6.t2, F28H6.t7, R03E1.t1, R03E1.t2, R03E1.5, rtw-5, F23D12.8, gfi-3, M163.t1, M163.18, M163.17, H01A20.2, H01A20.5, H01A20.4, F54E4.11, F54E4.14, C26G2.t1,
C26G2.7, tmem-184, F42D1.t1, fbxa-97, ucr-2.2, phat-6, T10B10.t1, T10B10.t2, T10B10.13, T10B10.14, H03A11.9, H03A11.10, F39B1.t2, F39B1.4, mir-4812, kin-20, Y15E3A.4, C33A11.2, blos-8, nkat-3, zipt-7.2, H13N06.9, H13N06.10, dyn-1, K09A9.6,
gas-1, K09A9.9, rab-14, K09E9.8, K09E9.10, F59D12.5, pcdr-1, F59D12.13, C03H12.1, nhr-48, ZK678.t4, ZK678.t3, ZK678.10, Y7A5A.t1, Y7A5A.t4, Y7A5A.13, Y7A5A.14, Y7A5A.16, C30F2.6, F09C8.5, F23A7.8, F23A7.t1, sdc-1, T01B4.t1, T01B4.7,
T01B4.5, K05G3.t1, K08B5.t1, K08B5.5, K08B5.2, C06G1.t3, C06G1.t4, C06G1.15, C06G1.t2, C06G1.11, C06G1.9, C06G1.13, F22H10.t1, 21ur-12708, F22H10.9, C30E1.t1, rab-6.2, C53C11.7, C36E6.2
